microRNA set: GGUUACC
Species: Homo sapiens
Database: miEAA, miRBase Seed family mature

microRNAs (1):
- hsa-miR-409-5p
